Organism: Homo sapiens
Source: Harmonizome dataset Pathway Commons Protein-Protein Interactions
Set type: interacting protein
Association: protein-protein associations from low-throughput or high-throughput protein-protein interaction data
Measurement: association by data aggregation

Genes (11):
HNF4A FYN UBC HNRNPL NRF1 GSS GRB2 BAG3 ABL1 NCK1 PPP1CC

Set: GSTZ1
glutathione S-transferase zeta 1. This gene is a member of the glutathione S-transferase (GSTs) super-family which encodes multifunctional enzymes important in the detoxification of electrophilic molecules, including carcinogens, mutagens, and several therapeutic drugs, by conjugation with glutathione. This enzyme also plays a significant role in the catabolism of phenylalanine and tyrosine. Thus defects in this enzyme may lead to severe metabolic disorders including alkaptonuria, phenylketonuria and tyrosinaemia. Several transcript variants of this gene encode multiple protein isoforms. [provided by RefSeq, Jul 2008] (NCBI Entrez Gene Database, 2954)
Link: http://www.ncbi.nlm.nih.gov/gene/2954
